Organism: Xenopus tropicalis
Source: Gene Ontology annotations
Aspect: cellular component
Evidence codes: IBA biological aspect of ancestor; IEA electronic annotation

Genes annotated directly (4):
- eloa: part of, IEA
- elob: part of, IEA; IBA
- eloc: part of, IBA
- LOC100497894 (elongin-A): part of, IEA

GO term: elongin complex
A transcription elongation factor complex that suppresses RNA polymerase II pausing, and may act by promoting proper alignment of the 3'-end of nascent transcripts with the polymerase catalytic site. Consists of a transcriptionally active Elongin A subunit (about 100 kDa) and two smaller Elongin B (about 18 kDa) and Elongin C (about 15 kDa) subunits.
Identifier: GO:0070449
Synonyms: elongin (SIII) complex; transcription elongation factor SIII complex; transcription factor B (SIII) complex
Parent terms: is a transcription elongation factor complex
